UDP-N-acetylgalactosamine diphosphorylase activity
Homo sapiens, Gene Ontology annotations

Catalysis of the reaction: UTP + N-acetyl-alpha-D-galactosamine 1-phosphate = diphosphate + UDP-N-acetyl-D-galactosamine.

Identifier: GO:0052630
Synonyms: N-acetylgalactosamine 1-phosphate uridylyltransferase; N-acetylgalactosamine-1-phosphate uridyltransferase activity; UDP-acetylgalactosamine pyrophosphorylase activity; UDP-GalNAc pyrophosphorylase activity; UDP-N-acetylgalactosamine pyrophosphorylase activity; uridine diphosphate-N-acetylgalactosamine pyrophosphorylase activity
Parent terms: is a uridylyltransferase activity
Aspect: molecular function
Evidence codes: EXP inferred from experiment; IEA electronic annotation

Genes annotated directly (1):
- UAP1 (UDP-N-acetylglucosamine pyrophosphorylase 1): enables, EXP PMID:9765219; IEA
